Organism: Mus musculus
Source: miEAA, miRTarBase mature

microRNAs (28):
mmu-miR-1264-3p, mmu-miR-181a-5p, mmu-miR-181b-5p, mmu-miR-181c-5p, mmu-miR-181d-5p, mmu-miR-1896, mmu-miR-297b-3p, mmu-miR-3064-5p, mmu-miR-3073a-5p, mmu-miR-3085-3p, mmu-miR-3110-5p, mmu-miR-328-3p, mmu-miR-329-3p, mmu-miR-337-3p, mmu-miR-362-3p, mmu-miR-466a-3p, mmu-miR-466d-3p, mmu-miR-466e-3p, mmu-miR-466i-3p, mmu-miR-466n-3p, mmu-miR-467g, mmu-miR-5125, mmu-miR-543-3p, mmu-miR-582-3p, mmu-miR-669f-3p,
mmu-miR-669m-3p, mmu-miR-743a-3p, mmu-miR-743b-3p

microRNA set: Rad51d
